mmu-miR-140
Rattus norvegicus, miRecords validated targets

Validated targets (1):
- Dnpep (aspartyl aminopeptidase): PMID 21576357
